Organism: Homo sapiens
Source: miEAA, NPInter precursor

microRNAs (4):
hsa-mir-206, hsa-mir-24-1, hsa-mir-222, hsa-mir-421

microRNA set: AL139819.1
